AUH (Homo sapiens): relations recorded in MSigDB transcription factor motif sets

AUH has its expression controlled by ESRRA; FOXF2; SF1.